blast cell
Caenorhabditis elegans, Alliance of Genome Resources curated wild-type expression

precursor cell destined to divide some time after hatching.

Identifier: WBbt:0006783
Parent terms: is a Cell
Child terms with annotated genes: B cell (24); M cell (14); K cell (17); Y cell (20); W cell (5); F cell (20); U cell (18); ventral uterine precursor (15); dorsal uterine precursor (5); ray precursor cell (8); vulval precursor cell (140); uterine pi cell (5); somatic gonad precursor (56); ventral cord blast cell (70); vas deferens precursor (1); sex myoblast (15); tail precursor cell (22); neuroblast (32); H cell (14); V cell (29); Q cell (38); G cell (7)
Further genes annotated only to more specific terms: 323

Genes expressed here (4):
- lin-23 (F-box domain-containing protein;F-box/WD repeat-containing protein lin-23): (Nematoda Life Stage, in situ reporter) PMID:20053685
- madd-4 (Protein madd-4): (Nematoda Life Stage, in situ reporter) PMID:22014523
- nsy-4 (Clc-like protein): (L1 larva Ce, in situ reporter) PMID:16880124
- sem-2 (Transcription factor sem-2): (Nematoda Life Stage, RNA in situ) PMID:26153233
